oogenesis
Danio rerio, ZFIN single-gene phenotypes, by affected structure or process

The complete process of formation and maturation of an ovum or female gamete from a primordial female germ cell. Examples of this process are found in Mus musculus and Drosophila melanogaster.

Identifier: GO:0048477
Synonyms: ovum development
Parent terms: is a germ cell development; is a female gamete generation
Child terms with annotated genes: oocyte differentiation (20)
Aspect: biological process

Genes whose perturbation gives this phenotype (7):
- cyp11a1.2 (cytochrome P450 family 11 subfamily A member 1, tandem duplicate 2): (arrested) cyp11a1.2<ihb317/ihb317> (AB) ZDB-PUB-211222-9
- ddx4 (DEAD-box helicase 4): (arrested) ddx4<sa6158/sa6158> ZDB-PUB-140927-6
- kdm2aa (lysine demethylase 2A a): (disrupted) kdm2aa<sa9360/sa9360> ZDB-PUB-170815-1; (disrupted) kdm2aa<sa898/sa898> ZDB-PUB-170815-1
- larp6a (La ribonucleoprotein 6, translational regulator a): (decreased process quality) larp6a<kg139/+> (AB) ZDB-PUB-200216-3
- pgrmc1 (progesterone receptor membrane component 1): (process quality) pgrmc1<ecu4/ecu4> ZDB-PUB-181016-9
- unm_t30369: (quality) unm_t30369<t30369> (TU) ZDB-PUB-060606-1
- unm_t30470: (quality) unm_t30470<t30470> (TU) ZDB-PUB-060606-1

Further genes annotated to more specific terms (19):
bmpr1bb, lhb, henmt1, birc5b, wwtr1, cyp17a2, inha, pgrmc2, smad2, buc, gsdf, ybx1, bmp15, lepr, zar1, amh, macf1a, star, polg
